Organism: Mus musculus
Source: Alliance of Genome Resources disease annotations
Evidence codes: IEA electronic annotation

Associated genes (1):
- Col7a1 (collagen, type VII, alpha 1): implicated via orthology, IEA based on COL7A1 (Hsa)

Disease: nonsyndromic congenital nail disorder 8
A nonsyndromic congenital nail disorder that is characterized by dystrophy of the toenails only.
Identifier: DOID:0080086
Synonyms: isolated toenail dystrophy; NDNC8
Parent terms: is a autosomal dominant disease; is a nonsyndromic congenital nail disorder
